Organism: Homo sapiens
Source: Probes & Drugs

Targets (20):
- ALDH1A1 (aldehyde dehydrogenase 1 family member A1): biochemical pActivity 4.4
- BLM (BLM RecQ like helicase): biochemical pActivity 4.25
- CHRM1 (cholinergic receptor muscarinic 1): biochemical pActivity 4.78
- CYP2C19 (cytochrome P450 family 2 subfamily C member 19): biochemical pActivity 6.3
- CYP2D6 (cytochrome P450 family 2 subfamily D member 6 (gene/pseudogene)): biochemical pActivity 4.8
- CYP3A4 (cytochrome P450 family 3 subfamily A member 4): biochemical pActivity 5.6
- GMNN (geminin DNA replication inhibitor): biochemical pActivity 4.65
- HIF1A (hypoxia inducible factor 1 subunit alpha): biochemical pActivity 4.8
- HSD17B10 (hydroxysteroid 17-beta dehydrogenase 10): biochemical pActivity 4.5
- HTR1A (5-hydroxytryptamine receptor 1A): cellular pActivity 6.82
- KMT2A (lysine methyltransferase 2A): biochemical pActivity 5.2
- LEF: biochemical pActivity 4.8
- LMNA (lamin A/C): biochemical pActivity 4.7
- MAPT (microtubule associated protein tau): biochemical pActivity 5.0
- MEN1 (menin 1): biochemical pActivity 5.2
- MTOR (mechanistic target of rapamycin kinase): cellular pActivity 4.86
- NFO: biochemical pActivity 4.65
- PMP22 (peripheral myelin protein 22): biochemical pActivity 4.37
- THPO (thrombopoietin): biochemical pActivity 5.0
- TP53 (tumor protein p53): biochemical pActivity 5.0

Compound: ST 148
